# calcitonin human

Organism: Homo sapiens
Source: DrugCentral

Targets (4):
- RAMP1 (receptor activity modifying protein 1): agonist; pIC50 7.53; gpcr
- CALCR (calcitonin receptor): agonist; mechanism of action; pIC50 7.81; gpcr
- RAMP3 (receptor activity modifying protein 3): agonist; pIC50 7.706; gpcr
- RAMP2 (receptor activity modifying protein 2): agonist; pIC50 8.082; gpcr
